Organism: Homo sapiens
Source: Probes & Drugs

Targets (4):
- GRIA4 (glutamate ionotropic receptor AMPA type subunit 4): biochemical pActivity 6.5
- GRIA3 (glutamate ionotropic receptor AMPA type subunit 3): biochemical pActivity 6.5
- GRIA1 (glutamate ionotropic receptor AMPA type subunit 1): biochemical pActivity 6.5
- GRIA2 (glutamate ionotropic receptor AMPA type subunit 2): biochemical pActivity 6.5

Compound: (S)-4-METHYLHOMOIBOTENIC ACID
